# VC3

Organism: Caenorhabditis elegans
Source: Alliance of Genome Resources curated wild-type expression

Hermaphrodite specific ventral cord motor neuron innervates vulval muscles and ventral body muscles

Genes expressed here (35):
- ceh-100 (Homeobox domain-containing protein): (L4 larva Ce, expression assay) PMID:32814896
- nsy-7 (Transcription factor nsy-7): (L4 larva Ce, in situ reporter) PMID:32814896
- lin-11 (Protein lin-11): (Nematoda Life Stage, in situ reporter) PMID:24185352; (Nematoda Life Stage, in situ reporter) PMID:17237514; 1 more
- exc-7 (RRM domain-containing protein): (newly molted young adult hermaphrodite Ce, expression assay) PMID:32550450
- ceh-58 (Homeobox domain-containing protein): (L4 larva Ce, expression assay) PMID:32814896
- zag-1 (Zinc finger E-box-binding homeobox protein zag-1): (L4 larva Ce, in situ reporter) PMID:32814896
- ceh-20 (Homeobox protein ceh-20): (L4 larva Ce, expression assay) PMID:32814896
- dsh-1 (DiSHevelled related): (Nematoda Life Stage, in situ reporter) PMID:21912529
- ceh-41 (Homeobox domain-containing protein): (L4 larva Ce, in situ reporter) PMID:32814896
- coq-8 (Atypical kinase coq-8, mitochondrial): (Nematoda Life Stage, in situ reporter) PMID:16412698
- lin-41 (Protein lin-41): (Nematoda Life Stage, expression assay) PMID:35622497
- cdh-3 (Cadherin-3): (Nematoda Life Stage, in situ reporter) PMID:9012534
- ida-1 (Receptor-type tyrosine-protein phosphatase-like ida-1): (Nematoda Life Stage, in situ reporter) PMID:15180830
- vab-7 (Homeobox protein vab-7): (Nematoda Life Stage, immunohistochemistry) PMID:11861469; (L4 larva Ce, expression assay) PMID:32814896
- ceh-21 (Homeobox protein ceh-21): (L4 larva Ce, in situ reporter) PMID:32814896
- ceh-44 (Homeobox protein cut-like ceh-44): (L4 larva Ce, expression assay) PMID:32814896
- ceh-88 (Homeobox domain-containing protein): (L4 larva Ce, in situ reporter) PMID:32814896
- mab-5 (Homeobox protein mab-5): (Nematoda Life Stage, in situ reporter) PMID:35226663; (L4 larva Ce, in situ reporter) PMID:32814896
- unc-62 (Homeobox protein unc-62): (L4 larva Ce, in situ reporter) PMID:32814896
- ceh-48 (One cut domain family member): (L4 larva Ce, in situ reporter) PMID:32814896
- unc-17 (Vesicular acetylcholine transporter unc-17): (Nematoda Life Stage, in situ reporter) PMID:26705699
- pag-3 (Zinc finger protein GFI1 homolog pag-3): (Nematoda Life Stage, immunohistochemistry) PMID:11923211
- ceh-89 (Homeodomain-only protein): (L4 larva Ce, expression assay) PMID:32814896
- lin-39 (Homeobox protein lin-39): (L4 larva Ce, in situ reporter) PMID:32814896; (Nematoda Life Stage, in situ reporter) PMID:35226663
- ceh-13 (Homeobox protein ceh-13): (L4 larva Ce, in situ reporter) PMID:32814896
- ceh-39 (Homeobox protein ceh-39): (L4 larva Ce, in situ reporter) PMID:32814896
- unc-4 (Homeobox protein unc-4): (L4 larva Ce, expression assay) PMID:32814896
- ceh-74 (Homeobox domain-containing protein): (L4 larva Ce, in situ reporter) PMID:32814896
- ceh-30 (Homeobox protein ceh-30): (L4 larva Ce, in situ reporter) PMID:32814896
- prkl-1 (LIM zinc-binding domain-containing protein): (Nematoda Life Stage, in situ reporter) PMID:21912529
- ptl-1 (Microtubule-associated protein): (Nematoda Life Stage, in situ reporter) PMID:18807071
- cho-1 (High-affinity choline transporter 1): (Nematoda Life Stage, in situ reporter) PMID:26705699
- ceh-82 (Homeobox domain-containing protein): (L4 larva Ce, in situ reporter) PMID:32814896
- ceh-38 (Homeobox protein ceh-38;One cut domain family member): (L4 larva Ce, in situ reporter) PMID:32814896
- vang-1 (Vang-like protein): (Nematoda Life Stage, in situ reporter) PMID:21912529

Identifier: WBbt:0004618
Parent terms: is a VC neuron
